Organism: Homo sapiens
Source: miEAA, NPInter mature

microRNAs (12):
- hsa-miR-130a-3p
- hsa-miR-130b-3p
- hsa-miR-149-3p
- hsa-miR-24-2-5p
- hsa-miR-301a-3p
- hsa-miR-301b-3p
- hsa-miR-3064-5p
- hsa-miR-3666
- hsa-miR-4295
- hsa-miR-454-3p
- hsa-miR-543
- hsa-miR-6504-5p

microRNA set: DDI2
